Organism: Homo sapiens
Source: Enrichr library Rummagene signatures
Set type: gene sets mined from supplementary tables of open-access papers
Resource: https://rummagene.com/

Labelled down (153):
CD24, MYOZ3, CAMTA1, ITGB6, BHLHE41, MLF1, COL15A1, SEMA6D, RAB10, FBXO40, COL1A1, LUM, PPM1K, ADGRD1, JAK2, TECRL, RASL12, ANGPT1, PDP1, ACTN3, ACSL6, ABCC6, SNAI3, PDZRN3, HDAC9,
CD38, LSMEM2, FILIP1L, CASQ1, ABCB4, PLN, DIXDC1, AAMDC, MYOT, TNFRSF19, PENK, MPP7, CAPN6, PHTF2, MASP1, XPO4, AGMAT, AQP4, HCN1, IL17D, SEC14L5, DKK2, ACOT11, TMEM182, MYOM1,
PGAM2, CSRP3, LDLRAD4, HDGFL3, ASB15, NREP, MPPED2, SMTNL1, PIAS2, TMEM108, SNX20, IFIT1B, MIB1, NMNAT3, BLTP1, ATP1B4, REEP1, COL3A1, ASPA, BCL2, PTPN3, SACK1B, FNDC1, TYRP1, KRT33A,
EPB41L2, PPP1R3A, ATP2B2, PDLIM5, DOK5, UBE2D1, SLC25A34, CREB5, DLG1, FRAS1, TM6SF1, NDUFC1, DHRS7C, SMCO1, KCNN2, LGI1, EML1, TFRC, PVALB, MDFIC, TLE1, SHISA2, LMOD1, USP2, LDAF1,
UNC13C, TAL2, PPP2R3A, IL12B, PRSS23, IFIT1, FANCF, CTXN3, TMEM52, FBP2, LRP1B, CDCA7L, CX3CR1, PPP1R1C, NIPSNAP3B, PEBP4, DTNA, CD36, NIPSNAP3A, CYP39A1, PRR16, ALDH1A2, SPX, LMCD1, ESR1,
IBSP, DNAJC16, WDR62, SFRP4, P2RY1, EYA1, AIG1, CYP2J2, STRN3, TOB1, PER3, RGS3, PTPRR, SLC25A30, PREPL, OTUD1, SLC6A1, MYH8, SEZ6, ASB4, TET1, RNF150, OPCML, MYH7B, MLIP,
CCDC80, CA14, IRS1

Gene set: PMC2579334-pone.0003686.s006.xls-mas5 down-Unnamed 15
Study: PMC2579334
